GATA5 (GATA binding protein 5)
Homo sapiens, ChEA3 tissue library, pancreas

Content: genes co-expressed with the factor in samples of this tissue

Co-expressed genes (300):
EFHD1, HOXC13, MFGE8, CENPVL1, RP11-141O19.1, CENPVL3, NME4, TMEM278, ELOVL2, PSMC4, FZD9, CYB5R2, RP11-125H8.1, CIMAP1D, HTR1B, TRIM6, HHIPL2, CENPV, PAX2, PAF1, RAB34, SLN, STOX1, RP11-834C11.12, HOXC12,
CTB-14A14.2, ELAVL1, RP11-501C14.7, FLVCR2, RPS16, NXPH2, BNIP3P17, MERTK, TBX1, FBL, HMX3, HDAC2, SLC10A4, SLC7A10, TIMM50, CARD18, AVPR2, FOXO1B, MED29, CCNJL, PGAM1, ALX1, BARX1, CIB2, NAP1L4,
AKT2, NXN, HMGB3, TNNT1, HOXC10, MYOZ3, PCDHB17P, HMX2, GGH, FBXO27, DYRK1B, ZNF780B, ACOT12, ANGPTL6, EIF3K, FBXO17, GRHPR, WASF1, SLC25A43, ATF5, NHLRC4, B3GLCT, UNG, DHH, NUDT11,
ANKRD63, PRR35, PLAC1, HOXC11, PLEKHG2, LRRC14B, P3H2, RP11-126O22.9, SUPT5H, RBBP4, RCN2, RP11-126O22.1, AC008427.2, RRM2, SAMD4B, CLTA, PSMD13, CTPS1, PPP4C, RHPN2, BRME1, BIRC5, ACP7, VAX1, MRPS12,
RP11-126O22.2, SLC35F2, ATP8B3, ESX1, PFN1, MYBL1, DNAJC9, RNF2P1, CENPH, NFKBIB, RAD54L, CDK2, ART5, UBE2S, KCNQ5, WT1, ZWILCH, MOSPD1, TEDC2, PYCR1, PRAME, MCOLN2, TPX2, ANP32A, SATB2,
PSRC1, RP11-146E13.5, RP11-71B7.1, MT1L, YBX2, RBPMS2, C4orf46, GPC3, PRPF31, DLL3, CIP2A, RP11-561N12.6, CEND1, RP11-126O22.5, LDHB, L1CAM, PRIM2, RP11-126O22.7, AFAP1L2, MRGBP, DRAP1, RP11-126O22.6, AC009133.22, SPAG5, CRIPTOP7,
CGAS, MELK, SARS2, TSPAN5, CCDC160, GALK1, ARHGAP19, ZNHIT6, CSTF2, TYMS, RP11-126O22.11, CFL1, PPP1R14A, CDCA8, NETO2, MID1, BTG4, CDCA5, ENO3, CBX3, B4GALNT1, BUB1, DDIAS, EID2, BIN1,
WRAP53, KIF4A, GARIN2, EIF3B, CENPO, COL26A1, MICB, CTD-2561J22.3, IL31RA, CEP55, NRIP3, KLHL4, JPT2, RBM24, ZNF878, MAP3K10, CCDC137, GDF5, RAP2CP1, NEU4, DUSP9, DPP3, DDX43, KIF22, RNASEH1P1,
AC090774.2, ARSI, AC090505.5, ABCC1, OPRL1, SPDL1, CENPA, RACGAP1, TMEM200B, FHL2, RP11-496I2.5, TMEM41B, ARHGAP11A, U2AF2, RHOG, RGS20, HOXC6, UBE2G1, HNRNPF, FANK1, MGME1, ACTN4, JPT1, RAD54B, ASXL1,
GINS1, OOEP, MED15P5, GALNT7, KHSRPP1, CYP26C1, PTCHD3, AKAP12, PPP1CA, EIF5A, CHST13, PTDSS2, DEPDC7, SGO2, SH2D5, WDR77, GCNT2, OR2AG2, RFLNB, RUMY2, PITX2, MGAT5B, DLK2, KREMEN2, OIP5,
ISOC2, RPL7P3, ASCC1, H3P4, INHBB, PPP2R5D, ZNF738, NFYC, RP11-126O22.8, CKAP2L, PARP16, PHF13, MCRIP2P1, BUB3, KCTD5, EIF4G2, FBXO2, RNF26, CYP4X1, VIM, GNA12, MCM3, CHEK1, GPIHBP1, POLA2,
SLC2A8, RP11-654E17.2, TMEM237, CCNP, YIF1B, ZNF581, WBP1L, PRC1, SRSF2, ADORA2B, CCNE1, CDC25A, RP1-302G2.5, KLHL5, NCAPH, E2F3, GNPDA1, AC069257.6, AC114776.1, HJURP, RP11-561N12.5, C20orf96, SLC47A1, KPNA2, NRG2
